Bilateral generalized polymicrogyria
Homo sapiens, Enrichr library Rare Diseases AutoRIF ARCHS4 Predictions

Set type: genes associated with a disease
Resource: https://amp.pharm.mssm.edu/geneshot/

Genes (200):
ARHGEF12, PPP2R5B, IQSEC1, PLXNA3, SH3PXD2A, CIC, RP5-966M1.6, UGT2B7, KLLN, RNF150, ITIH1, CYP2A6, CYP2E1, SSH1, ALB, ZNF414, PIP5K1C, MST1, ATN1, CNTNAP1, HSD17B6, HPX, ITIH4, ARHGAP35, TNK2,
C4BPA, HDAC10, C1R, CYP4F3, MBL2, ADH1A, NISCH, AKR1C4, HECTD4, ARHGEF11, SLC22A1, SUPT6H, AFF4, PPP6R2, FCN2, TBC1D2B, TRIO, TNS2, SIN3B, ADH6, MAVS, FGA, MVP, UGT2B4, MACF1,
MGRN1, INTS3, SAA4, SPTAN1, SBF1, BHMT2, C6, AGXT2, NPIPA1, ADH1B, AGPAT3, AC067940.1, UGT1A4, MYO18A, NEK9, DPP9, C8A, SPTBN1, IGFALS, KNG1, APOF, ADD1, ORM1, LRRC37A, F11,
HTT, MEGF8, TMPRSS6, PAH, GNMT, ARG1, HAO1, CHD3, DMGDH, NUMA1, FTCD, CYP2C9, ECHDC2, SULT1A1, CFHR5, SIK2, CYP2D6, PPP3R1, DYNC1H1, DPYS, ATRN, C8B, MAPKBP1, USF1, C3P1,
ZSWIM8, CHRD, ACSM2B, AGXT, TMT1A, TOM1L2, SERPINC1, SYNGAP1, C4B, SLC22A7, CLSTN3, TAOK2, SDC3, SLCO1B1, STAT6, TDO2, APCS, SEC14L2, TAT, APOA5, HPR, ULK1, PKD1P1, PKD1, VPS13D,
MPRIP, AMDHD1, AFM, CAMTA2, PLG, SLC25A47, ZC3H7B, RALGDS, CYP8B1, SGSM2, SEC16B, SLC2A2, WNK1, H6PD, C1S, RP4-608O15.3, AOX1, GYS2, RP11-38O23.4, ABCB11, CFHR2, CTIF, CYP4A11, CDC42BPB, CFHR4,
ACSM5, FAM168A, HAO2, F9, CFHR3, ACOT12, MAN2C1, C1RL, WDFY3, MTND4P20, MAT1A, C4A, ORM2, RXRA, MAPK8IP3, ACAP3, ABCG8, KLF15, LENG8, MICAL3, CFH, RERE, SFI1, LRP1, LRG1,
UROC1, PLGLB2, LPA, HGFAC, ANGPTL3, FGL1, C9, ADH4, WDTC1, ATP2B4, NFIC, CPB2, SRRM2, MTCL2, MEF2D, TNRC18, PRKACA, CYP4A22, ACSM2A, FMO3, KDM4B, FGB, CYP2C8, DDX17, ARHGEF17
